AT3G49930 binding targets
Arabidopsis thaliana, Plant Cistrome DAP-seq (O'Malley et al. 2016)

Family: C2H2
Product: C2H2 and C2HC zinc fingers superfamily protein
GEO sample: GSM1925225
Assay: DAP-seq on native, methylated leaf genomic DNA
Peaks: 148
Target rule: peak summit from 1,000 bp upstream to 200 bp downstream of the gene start

Genes with a peak near their start (34):
AT3G52060, AT3G21940, NAC102, AT3G11310, AT3G07215, EXO70H2, P1R1, TPR8, UMAMIT19, AT4G09690, AT4G01230, DFL1, ABCI1, RMF, HEN4, ADF2, AT2G01010, AT3G25120, AT3G30460, EXPA8, AT2G01023, AT3G20530, AT1G63280, AT3G41979, AT2G36240,
APG10, VAMP723, RNS2, AT3G41761, EMB1144, PUR5, NFU5, RLP36, AT3G52070
